# Tobacco Dependence

Organism: Homo sapiens
Source: DisGeNET, curated associations
Class: Mental or Behavioral Dysfunction

Associated genes (14):
- CYP2A6 (cytochrome P450 family 2 subfamily A member 6): score 0.38; CTD; 5 papers
- CHRNA3 (cholinergic receptor nicotinic alpha 3 subunit): score 0.33; CTD; 1 papers
- CHRNA5 (cholinergic receptor nicotinic alpha 5 subunit): score 0.33; CTD; 3 papers
- DRD2 (dopamine receptor D2): score 0.33; CTD; 1 papers
- AHR (aryl hydrocarbon receptor): score 0.30; CTD; 1 papers
- BDNF (brain derived neurotrophic factor): score 0.30; CTD; 1 papers
- CHRNA7 (cholinergic receptor nicotinic alpha 7 subunit): score 0.30; CTD; 1 papers
- IL6 (interleukin 6): score 0.30; CTD; 1 papers
- CXCL8 (C-X-C motif chemokine ligand 8): score 0.30; CTD; 1 papers
- LCP1 (lymphocyte cytosolic protein 1): score 0.30; CTD; 1 papers
- PLEKHG1 (pleckstrin homology and RhoGEF domain containing G1): score 0.30; CTD; 1 papers
- RPTOR (regulatory associated protein of MTOR complex 1): score 0.30; CTD; 1 papers
- LYSMD3 (LysM domain containing 3): score 0.30; CTD; 1 papers
- MIR218-2 (microRNA 218-2): score 0.30; CTD; 1 papers

UMLS: C0040332
